Disease: immunodeficiency 114
Species: Caenorhabditis elegans
Database: Alliance of Genome Resources disease annotations
Description: A primary immunodeficiency disease that is characterized by the onset of oral ulcers and recurrent skin and respiratory infections in early infancy and that has material basis in homozygous mutation in the SLC19A1 gene on chromosome 21q22.
Identifier: DOID:0061080
Synonyms: folate-responsive immunodeficiency 114; IMD114
Parent terms: is a autosomal recessive disease; is a primary immunodeficiency disease
Evidence codes: IEA electronic annotation

Associated genes (1):
- folt-1 (Folate transporter 1): implicated via orthology, IEA based on SLC19A1 (Hsa)
